Organism: Homo sapiens
Source: TransmiR v3, ChIP-seq

Level 1: binding at a predicted promoter (21):
hsa-mir-106b hsa-mir-12136 hsa-mir-126 hsa-mir-1284 hsa-mir-25 hsa-mir-3128 hsa-mir-3164 hsa-mir-3188 hsa-mir-3191 hsa-mir-4660 hsa-mir-5704 hsa-mir-6516 hsa-mir-661 hsa-mir-6730 hsa-mir-6749 hsa-mir-6750 hsa-mir-6799 hsa-mir-6800 hsa-mir-93 hsa-mir-9898 hsa-mir-9903

Level 2: binding at a promoter supported by high-throughput data (17):
- hsa-mir-1539
- hsa-mir-26a-2
- hsa-mir-30b
- hsa-mir-30d
- hsa-mir-3115
- hsa-mir-3165
- hsa-mir-3610
- hsa-mir-3666
- hsa-mir-4448
- hsa-mir-4485
- hsa-mir-4512
- hsa-mir-4750
- hsa-mir-548a-3
- hsa-mir-630
- hsa-mir-6759
- hsa-mir-7705
- hsa-mir-877

Transcription factor: FOXP2 (forkhead box P2)
